Gene list: PMC4169143 F1
Species: Homo sapiens
Database: Enrichr library PFOCR Pathways 2023
Study: PMC4169143
Set type: genes read from a pathway figure of a published paper
Resource: https://pfocr.wikipathways.org/

Genes (9):
- SHE (Src homology 2 domain containing E)
- MTOR (mechanistic target of rapamycin kinase)
- TSC1 (TSC complex subunit 1)
- MLST8 (MTOR associated protein MLST8)
- GRB2 (growth factor receptor bound protein 2)
- PDK1 (pyruvate dehydrogenase kinase 1)
- JAK1 (Janus kinase 1)
- RHEB (Ras homolog, mTORC1 binding)
- TSC2 (TSC complex subunit 2)
